cytoplasmic side of mitochondrial outer membrane
Mus musculus, Gene Ontology annotations

The leaflet of the mitochondrial outer membrane that faces the cytoplasm, including any protein embedded in, attached to, or peripherally associated with it.

Identifier: GO:0032473
Synonyms: cytosolic side of mitochondrial outer membrane; external leaflet of mitochondrial outer membrane; external side of mitochondrial outer membrane
Parent terms: is a cytoplasmic side of membrane; part of mitochondrial outer membrane
Aspect: cellular component
Evidence codes: IBA biological aspect of ancestor; IDA direct assay; IEA electronic annotation; ISO sequence orthology

Genes annotated directly (6):
- Qtrt1 (queuine tRNA-ribosyltransferase catalytic subunit 1): located in, IDA PMID:19414587
- Becn1 (beclin 1, autophagy related): located in, IEA; ISO
- Qtrt2 (queuine tRNA-ribosyltransferase accessory subunit 2): located in, IDA PMID:19414587
- Cisd1 (CDGSH iron sulfur domain 1): located in, ISO
- Lrrk2 (leucine-rich repeat kinase 2): located in, IEA; ISO
- Grk2 (G protein-coupled receptor kinase 2): located in, IEA; ISO

Genes annotated directly: is active in, IBA (5):
- Gck (glucokinase)
- Hk1 (hexokinase 1)
- Hk2 (hexokinase 2)
- Hk3 (hexokinase 3)
- Hkdc1 (hexokinase domain containing 1)
